Organism: Xenopus laevis
Source: Gene Ontology annotations
Aspect: cellular component
Evidence codes: IEA electronic annotation; ISS sequence or structural similarity

Genes annotated directly (2):
- far1.L (fatty acyl-CoA reductase 1 L homeolog): located in, ISS; IEA
- hmgcr.L (3-hydroxy-3-methylglutaryl-CoA reductase L homeolog): located in, ISS; IEA

Genes annotated directly: located in, IEA (47):
abcd1.L, abcd1.S, abcd2.L, abcd2.S, abcd3.S, acbd4.L, acbd5.L, acbd7.L, agps.L, atad1.L, atad1.S, dbi.L, dbi.S, decr2.L, dhrs7b.L, far1.S, fis1.L, gnpat.S, hmgcr.S, mpv17l.S, nbr1.L, nbr1.S, pex10.L, pex10.S, pex11a.L,
pex11b.L, pex11b.S, pex11g.L, pex11g.S, pex12.L, pex12.S, pex13.L, pex14.L, pex14.S, pex16.S, pex19.L, pex19.S, pex2.L, pex26.L, pex3.L, slc25a17.L, slc25a17.S, syt7.L, tmem135.L, tmem35a.L, trim37.L, trim37.S

GO term: peroxisomal membrane
The lipid bilayer surrounding a peroxisome.
Identifier: GO:0005778
Synonyms: peroxisome membrane
Parent terms: is a microbody membrane; part of peroxisome
